# GO0051481 reduction of cytosolic calcium ion concentration

Organism: Homo sapiens
Source: miEAA, miRWalk GO mature

microRNAs (10):
hsa-let-7a-5p, hsa-miR-26b-5p, hsa-miR-100-5p, hsa-miR-335-5p, hsa-miR-215-5p, hsa-miR-590-3p, hsa-miR-122-5p, hsa-miR-615-3p, hsa-miR-10a-5p, hsa-miR-192-5p
